# HIST1H2AG

Organism: Homo sapiens
Source: Enrichr library BioPlex 2017
Set type: proteins that physically interact with the named protein or belong to its complex
Resource: http://bioplex.hms.harvard.edu/

Genes (19):
APLF COASY E4F1 H2BC1 H3C1 HMGN2 HSD3B2 MAGEB10 POLB RAB11B RBM34 SART3 SDC2 SNRNP70 TFG TRA2A U2AF2 XPC ZSCAN20
